Organism: Homo sapiens
Source: DisGeNET, all sources
Class: Congenital Abnormality

Score 0.1 to 0.3 (18):
FBN1, FLI1, HNRNPK, MYF5, ROR2, SIX6, PTPN11, SKI, SOX2, TBX6, WNT3, WASHC5, CCDC22, FUZ, VANGL1, HES7, BMPER, RSPO2

Disease: Absence of rib
UMLS: C0426816
